Cell type: alveolar macrophage proliferating, lung
Species: Homo sapiens
Database: Human Reference Atlas ASCT+B tables
Located in: immune system of respiratory tract
Organ: lung

Gene markers (11):
CD163, CD53, CDK1, CORO1A, CYP27A1, FABP4, MARCO, MRC1, PPARG, PTPRC, SIGLEC1

Protein markers (2):
- PTPRC (protein tyrosine phosphatase receptor type C)
- CD68 (CD68 molecule)
